MAST1 (Homo sapiens): relations recorded in curated interaction databases

MAST1 interacts with A2M (IntAct/BioGRID) [PMID 21163940]; ACE2 (IntAct/BioGRID) [PMID 34835087, 888800000366]; ACOT8 (IntAct/BioGRID) [PMID 32707033]; AHCYL1 (IntAct/BioGRID) [PMID 32707033]; AHCYL2 (IntAct/BioGRID) [PMID 32707033]; AP1M2 (IntAct/BioGRID) [PMID 21163940]; APOE (IntAct/BioGRID) [PMID 21163940]; APP (IntAct/BioGRID) [PMID 21163940]; ARHGEF6 (IntAct/BioGRID) [PMID 32707033]; ARHGEF7 (IntAct/BioGRID) [PMID 32707033]; BLMH (IntAct/BioGRID) [PMID 21163940]; BOP1 (IntAct/BioGRID) [PMID 32707033]; BYSL (IntAct/BioGRID) [PMID 32707033]; C1orf35 (IntAct/BioGRID) [PMID 32707033]; C7orf50 (IntAct/BioGRID) [PMID 32707033]; CALM1 (IntAct) [PMID 35044719]; CALM2 (IntAct) [PMID 35044719]; CALM3 (IntAct) [PMID 35044719]; CALML3 (IntAct/BioGRID) [PMID 32707033]; CDC5L (IntAct/BioGRID) [PMID 32707033]; CDK5 (IntAct/BioGRID) [PMID 21163940]; CHERP (IntAct/BioGRID) [PMID 32707033]; CHTOP (IntAct/BioGRID) [PMID 32707033]; CSK (IntAct/BioGRID) [PMID 32707033]; CSNK2A1 (IntAct/BioGRID) [PMID 32707033].
MAST1 interacts with CSNK2A2 (IntAct/BioGRID) [PMID 32707033]; CSNK2B (IntAct/BioGRID) [PMID 32707033]; CTNNB1 (IntAct/BioGRID) [PMID 32707033]; CYP2C8 (IntAct/BioGRID) [PMID 21163940]; CYP2C9 (IntAct/BioGRID) [PMID 21163940]; DAP3 (IntAct/BioGRID) [PMID 32707033]; DCAF7 (IntAct/BioGRID) [PMID 32707033]; DDX18 (IntAct/BioGRID) [PMID 32707033]; DDX24 (IntAct/BioGRID) [PMID 32707033]; DDX27 (IntAct/BioGRID) [PMID 32707033]; DDX31 (IntAct/BioGRID) [PMID 32707033]; DDX54 (IntAct/BioGRID) [PMID 32707033]; DDX56 (IntAct/BioGRID) [PMID 32707033]; DHX30 (IntAct/BioGRID) [PMID 32707033]; DHX57 (IntAct/BioGRID) [PMID 32707033]; DIMT1 (IntAct/BioGRID) [PMID 32707033]; DNAJB1 (IntAct/BioGRID) [PMID 21163940]; DYNLL2 (IntAct/BioGRID) [PMID 32707033]; EBNA1BP2 (IntAct/BioGRID) [PMID 32707033]; ECSIT (IntAct/BioGRID) [PMID 21163940, 32707033]; EGFR (IntAct/BioGRID) [PMID 20029029, 31980649]; ELAVL3 (IntAct/BioGRID) [PMID 21163940]; ELOB (IntAct/BioGRID) [PMID 32707033]; ELOC (IntAct/BioGRID) [PMID 32707033]; ERAL1 (IntAct/BioGRID) [PMID 32707033].
MAST1 interacts with ERP44 (IntAct/BioGRID) [PMID 32707033]; EXOC6 (IntAct/BioGRID) [PMID 21163940]; EXOSC1 (IntAct/BioGRID) [PMID 21163940, 32707033]; EXOSC2 (IntAct/BioGRID) [PMID 32707033]; FBXL12 (IntAct/BioGRID) [PMID 21163940]; FBXW4 (IntAct/BioGRID) [PMID 21163940]; GCDH (BioGRID) [PMID 21163940]; GEMIN7 (IntAct/BioGRID) [PMID 32707033]; GIT1 (IntAct/BioGRID) [PMID 32707033]; GIT2 (IntAct/BioGRID) [PMID 32707033]; GNL3 (IntAct/BioGRID) [PMID 32707033]; GTF3C1 (IntAct/BioGRID) [PMID 32707033]; GTF3C4 (IntAct/BioGRID) [PMID 32707033]; GTPBP4 (IntAct/BioGRID) [PMID 32707033]; HADHA (IntAct/BioGRID) [PMID 32707033]; HNRNPA1 (IntAct/BioGRID) [PMID 30021884]; HNRNPCL2 (IntAct/BioGRID) [PMID 30021884]; HNRNPL (BioGRID) [PMID 28611215]; HNRNPM (IntAct/BioGRID) [PMID 30021884]; HOXC4 (IntAct/BioGRID) [PMID 32707033]; HSP90AA1 (BioGRID) [PMID 31449053]; HSP90AB1 (BioGRID) [PMID 31449053, 36199626]; HSPA5 (IntAct/BioGRID) [PMID 30021884]; IFIT3 (IntAct/BioGRID) [PMID 21163940]; IFIT5 (IntAct/BioGRID) [PMID 21163940].
MAST1 interacts with IPO5 (IntAct/BioGRID) [PMID 32707033]; IPO7 (IntAct/BioGRID) [PMID 32707033]; KBTBD7 (IntAct/BioGRID) [PMID 32707033]; KRI1 (IntAct/BioGRID) [PMID 32707033]; KRR1 (IntAct/BioGRID) [PMID 32707033]; LARP1 (IntAct/BioGRID) [PMID 32707033]; LARP4 (IntAct/BioGRID) [PMID 32707033]; LONP1 (IntAct/BioGRID) [PMID 21163940]; LOXL4 (IntAct/BioGRID) [PMID 21163940]; LRRC1 (IntAct/BioGRID) [PMID 32707033]; LRRC41 (IntAct/BioGRID) [PMID 32707033]; LTV1 (IntAct/BioGRID) [PMID 32707033]; LZTS2 (IntAct/BioGRID) [PMID 32707033]; MACF1 (IntAct/BioGRID) [PMID 32707033]; MAST4 (IntAct/BioGRID) [PMID 32707033]; MCAT (IntAct/BioGRID) [PMID 32707033]; MCC (IntAct/BioGRID) [PMID 32707033]; MOV10 (IntAct/BioGRID) [PMID 32707033]; MRPL11 (IntAct/BioGRID) [PMID 32707033]; MRPL12 (IntAct/BioGRID) [PMID 32707033]; MRPL15 (IntAct/BioGRID) [PMID 32707033]; MRPL16 (IntAct/BioGRID) [PMID 32707033]; MRPL17 (IntAct/BioGRID) [PMID 32707033]; MRPL2 (IntAct/BioGRID) [PMID 32707033]; MRPL23 (IntAct/BioGRID) [PMID 32707033].
MAST1 interacts with MRPL24 (IntAct/BioGRID) [PMID 32707033]; MRPL27 (IntAct/BioGRID) [PMID 32707033]; MRPL28 (IntAct/BioGRID) [PMID 32707033]; MRPL38 (IntAct/BioGRID) [PMID 32707033]; MRPL39 (IntAct/BioGRID) [PMID 32707033]; MRPL4 (IntAct/BioGRID) [PMID 32707033]; MRPL41 (IntAct/BioGRID) [PMID 32707033]; MRPL43 (IntAct/BioGRID) [PMID 32707033]; MRPL44 (IntAct/BioGRID) [PMID 32707033]; MRPL47 (IntAct/BioGRID) [PMID 32707033]; MRPL49 (IntAct/BioGRID) [PMID 32707033]; MRPS10 (IntAct/BioGRID) [PMID 32707033]; MRPS11 (IntAct/BioGRID) [PMID 32707033]; MRPS12 (IntAct/BioGRID) [PMID 32707033]; MRPS14 (IntAct/BioGRID) [PMID 32707033]; MRPS15 (IntAct/BioGRID) [PMID 32707033]; MRPS16 (IntAct/BioGRID) [PMID 32707033]; MRPS17 (IntAct/BioGRID) [PMID 32707033]; MRPS18B (IntAct/BioGRID) [PMID 32707033]; MRPS18C (IntAct/BioGRID) [PMID 32707033]; MRPS2 (IntAct/BioGRID) [PMID 32707033]; MRPS21 (IntAct/BioGRID) [PMID 32707033]; MRPS22 (IntAct/BioGRID) [PMID 32707033]; MRPS23 (IntAct/BioGRID) [PMID 32707033]; MRPS24 (IntAct/BioGRID) [PMID 32707033].
MAST1 interacts with MRPS25 (IntAct/BioGRID) [PMID 32707033]; MRPS26 (IntAct/BioGRID) [PMID 32707033]; MRPS27 (IntAct/BioGRID) [PMID 32707033]; MRPS28 (IntAct/BioGRID) [PMID 32707033]; MRPS31 (IntAct/BioGRID) [PMID 32707033]; MRPS33 (IntAct/BioGRID) [PMID 32707033]; MRPS34 (IntAct/BioGRID) [PMID 32707033]; MRPS35 (IntAct/BioGRID) [PMID 32707033]; MRPS5 (IntAct/BioGRID) [PMID 32707033]; MRPS6 (IntAct/BioGRID) [PMID 32707033]; MRPS7 (IntAct/BioGRID) [PMID 32707033]; MRPS9 (IntAct/BioGRID) [PMID 32707033]; MRTO4 (IntAct/BioGRID) [PMID 32707033]; MXRA7 (IntAct/BioGRID) [PMID 32707033]; NAT10 (IntAct/BioGRID) [PMID 32707033]; NIFK (IntAct/BioGRID) [PMID 32707033]; NOA1 (IntAct/BioGRID) [PMID 32707033]; NOC3L (IntAct/BioGRID) [PMID 32707033]; NOS3 (IntAct/BioGRID) [PMID 21163940]; OGA (IntAct/BioGRID) [PMID 21163940]; PAXIP1 (IntAct/BioGRID) [PMID 21163940]; PDCD11 (IntAct/BioGRID) [PMID 32707033]; PES1 (IntAct/BioGRID) [PMID 32707033]; PNMA1 (IntAct/BioGRID) [PMID 32707033]; PNMA2 (IntAct/BioGRID) [PMID 32707033].
MAST1 interacts with POLRMT (IntAct/BioGRID) [PMID 32707033]; POP1 (IntAct/BioGRID) [PMID 32707033]; PPAN (IntAct/BioGRID) [PMID 32707033]; PPP2CA (IntAct/BioGRID) [PMID 32707033]; PPP2CB (IntAct/BioGRID) [PMID 32707033]; PPP2R1A (IntAct/BioGRID) [PMID 32707033]; PPP2R1B (IntAct/BioGRID) [PMID 32707033]; PPP2R2A (IntAct/BioGRID) [PMID 32707033]; PPP2R3B (IntAct/BioGRID) [PMID 32707033]; PRAM1 (IntAct/BioGRID) [PMID 21163940]; PRDX2 (IntAct/BioGRID) [PMID 21163940]; PRKRA (IntAct/BioGRID) [PMID 32707033]; PRMT5 (IntAct/BioGRID) [PMID 32707033]; PSEN2 (IntAct/BioGRID) [PMID 21163940]; PSME3 (IntAct/BioGRID) [PMID 32707033]; PTCD3 (IntAct/BioGRID) [PMID 32707033]; PTEN (HPRD) [PMID 15951562]; PUM3 (IntAct/BioGRID) [PMID 32707033]; PURA (IntAct/BioGRID) [PMID 32707033]; RAB3A (IntAct/BioGRID) [PMID 21163940]; RAB3D (IntAct/BioGRID) [PMID 21163940]; RAD23A (IntAct/BioGRID) [PMID 21163940]; RBM19 (IntAct/BioGRID) [PMID 32707033]; RBM28 (IntAct/BioGRID) [PMID 32707033]; RFC1 (IntAct/BioGRID) [PMID 32707033].
MAST1 interacts with RFC4 (IntAct/BioGRID) [PMID 32707033]; RIGI (BioGRID) [PMID 32513696]; RNASEH2A (IntAct/BioGRID) [PMID 32707033]; RNF32 (BioGRID) [PMID 21163940]; RNLS (IntAct/BioGRID) [PMID 21163940]; RPL7L1 (IntAct/BioGRID) [PMID 32707033]; RPP30 (IntAct/BioGRID) [PMID 21163940]; RPS15 (IntAct/BioGRID) [PMID 32707033]; RPS17 (IntAct/BioGRID) [PMID 32707033]; RPS21 (IntAct/BioGRID) [PMID 32707033]; RPS6KA1 (BioGRID) [PMID 30726710]; RRP12 (IntAct/BioGRID) [PMID 32707033]; RRP1B (IntAct/BioGRID) [PMID 32707033]; RRS1 (IntAct/BioGRID) [PMID 32707033]; SDAD1 (IntAct/BioGRID) [PMID 32707033]; SERPINB4 (IntAct/BioGRID) [PMID 32707033]; SIPA1L2 (IntAct/BioGRID) [PMID 32707033]; SLC4A7 (IntAct/BioGRID) [PMID 32707033]; SLX9 (IntAct/BioGRID) [PMID 32707033]; SMYD5 (IntAct/BioGRID) [PMID 32707033]; SNTA1 (HPRD) [PMID 10404183]; SNTB2 (BioGRID/HPRD) [PMID 10404183]; SON (IntAct/BioGRID) [PMID 32707033]; SRP9 (IntAct/BioGRID) [PMID 32707033]; SRRM2 (IntAct/BioGRID) [PMID 32707033].
MAST1 interacts with STAMBPL1 (IntAct/BioGRID) [PMID 21163940]; STRBP (IntAct/BioGRID) [PMID 32707033]; STUB1 (BioGRID) [PMID 31449053, 36199626]; TIAM1 (IntAct) [PMID 35914814]; TRMT1L (IntAct/BioGRID) [PMID 32707033]; TRMT61A (IntAct/BioGRID) [PMID 32707033]; TSR1 (IntAct/BioGRID) [PMID 32707033]; UBE2H (IntAct/BioGRID) [PMID 32707033]; UBE2O (IntAct/BioGRID) [PMID 32707033]; UBR5 (IntAct/BioGRID) [PMID 32707033]; USP39 (IntAct/BioGRID) [PMID 32707033]; USP9X (IntAct/BioGRID) [PMID 32707033]; VANGL1 (IntAct/BioGRID) [PMID 32707033]; VANGL2 (IntAct/BioGRID) [PMID 32707033]; WTAP (IntAct/BioGRID) [PMID 32707033]; XRN2 (IntAct/BioGRID) [PMID 32707033]; YTHDC2 (IntAct/BioGRID) [PMID 32707033]; YWHAB (IntAct/BioGRID) [PMID 25852190, 35271311]; YWHAE (IntAct/BioGRID) [PMID 25852190, 35271311]; YWHAH (IntAct/BioGRID) [PMID 25852190, 28514442, 33961781]; YWHAZ (IntAct/BioGRID) [PMID 25852190]; ZCCHC3 (IntAct/BioGRID) [PMID 32707033]; ZFP91 (IntAct/BioGRID) [PMID 32707033]; ZFR (IntAct/BioGRID) [PMID 32707033]; ZSWIM8 (IntAct/BioGRID) [PMID 32707033].